Organism: Homo sapiens
Source: Enrichr library Human Phenotype Ontology
Set type: genes associated with a phenotype
Resource: http://www.human-phenotype-ontology.org/

Genes (9):
AKT1, F2, F5, F9, PLAT, PROC, SERPINC1, SERPIND1, THBD

Gene list: Deep venous thrombosis (HP:0002625)
